Set: intrahepatic bile duct
Species: Danio rerio
Database: FishEnrichr library Phenotype GeneRIF Predicted zscore
Set type: genes predicted for the term from their co-expression with genes already linked to it

Genes (54):
agt aldh8a1 angptl2b angptl6 anxa4 apoc1 ar bmp2a cat cdo1 cldn15lb cobl creb3l2 cxcl11.8 cyp27b1 dhrs9 dio1 dio2 egfra erbb3a esr2a esr2b f10 fgf19 fn1b
foxa2 furina gcgra gpx4a hamp hnf1ba hsd17b4 igf1 igf2b ihha kcng4b leg1.1 leg1.2 lrp5 met pllp rbp4 rdh1 rhoua sdc2 shbg slc26a2 slc2a2 slco1d1 soat2
st3gal7 tm4sf5 tnr ttpa
